RNA endonuclease activity
Gallus gallus, Gene Ontology annotations

Catalysis of the cleavage of ester linkages within ribonucleic acid by creating internal breaks.

Identifier: GO:0004521
Synonyms: endoribonuclease activity
Parent terms: is a endonuclease activity; is a RNA nuclease activity
Child terms with annotated genes: ribonuclease MRP activity (1); tRNA-intron lyase activity (1); RNA endonuclease activity producing 5'-phosphomonoesters, hydrolytic mechanism (110); ribonuclease T2 activity (1)
Aspect: molecular function
Evidence codes: IBA biological aspect of ancestor; IEA electronic annotation; ISS sequence or structural similarity

Genes annotated directly (3):
- PIWIL1 (piwi like RNA-mediated gene silencing 1): enables, ISS; IBA; IEA
- INTS11 (integrator complex subunit 11): enables, IBA; IEA; ISS
- AGO3 (argonaute 3, RISC catalytic component): enables, IBA; IEA; ISS

Genes annotated directly: enables, IBA; IEA (5):
AGO2, CPSF3, LACTB2, TSNAX, ZC3H12A

Genes annotated directly: enables, IBA (9):
ENDOG, EXOG, RNASET2, ZC3H12C, SWT1, LAS1L, ZC3H12D, ZC3H12B, AGO4

Genes annotated directly: enables, IEA (6):
DROSHA RNASEK SMG6 FASTKD5 DICER1 ANKZF1

Genes annotated directly: enables, IEA; IBA (5):
- ERN1 (endoplasmic reticulum to nucleus signaling 1)
- ERN2 (endoplasmic reticulum to nucleus signaling 2)
- ENDOUL (endonuclease, poly(U) specific)
- ENDOU (endonuclease, poly(U) specific)
- NOB1 (NIN1/PSMD8 binding protein 1 homolog)

Further genes annotated to more specific terms (108):
A0A3Q2U0F1 A0A3Q2UC66 A0A3Q2UIC2 A0A3Q2UPW6 A0A3Q3A7P9 A0A8V0X0A7 A0A8V0X4S9 A0A8V0X712 A0A8V0X8N3 A0A8V0X900 A0A8V0X9I4 A0A8V0XBZ3 A0A8V0XDV3 A0A8V0XFW7 A0A8V0XIR6 A0A8V0XJ57 A0A8V0XJ92 A0A8V0XNF0 A0A8V0XSC3 A0A8V0XSX5 A0A8V0XT67 A0A8V0XUB8 A0A8V0XUQ8 A0A8V0XUS9 A0A8V0XVL7
A0A8V0XW86 A0A8V0XZV9 A0A8V0Y0T7 A0A8V0Y419 A0A8V0Y5Q5 A0A8V0Y6P3 A0A8V0Y8C3 A0A8V0Y8W2 A0A8V0Y990 A0A8V0Y9X3 A0A8V0Y9Z3 A0A8V0YA78 A0A8V0YAC2 A0A8V0YBF1 A0A8V0YBT5 A0A8V0YBU9 A0A8V0YBX1 A0A8V0YC97 A0A8V0YDQ5 A0A8V0YE32 A0A8V0YEQ8 A0A8V0YER3 A0A8V0YET1 A0A8V0YEU7 A0A8V0YEY6
A0A8V0YFA1 A0A8V0YG67 A0A8V0YGL4 A0A8V0YHB8 A0A8V0YHQ2 A0A8V0YHQ8 A0A8V0YIQ4 A0A8V0YIS7 A0A8V0YIX1 A0A8V0YJC3 A0A8V0YK31 A0A8V0YK73 A0A8V0YKF4 A0A8V0YKI3 A0A8V0YL38 A0A8V0YLS2 A0A8V0YLT9 A0A8V0YLW0 A0A8V0YLZ0 A0A8V0YN99 A0A8V0YNI9 A0A8V0YNX5 A0A8V0YQW0 A0A8V0YQY6 A0A8V0Z880
A0A8V0ZIJ1 A0A8V0ZP17 A0A8V0ZUX4 A0A8V0ZV91 A0A8V1A2Z1 A0A8V1AAV0 A0A8V1ABY7 A0A8V1AI46 DBR1 ELAC2 ENDOV FEN1 LOC107052718 LOC107055329 LOC112530482 LOC121107320 LOC121108214 LOC121109412 LOC121110417 LOC124417894 LOC770705 MRPL44 NUDT12 PLD6 POP1
POP4 PRORP RNASEH1 RNaseP_nuc RNase_MRP RPP25 RPP38 TSEN2
